Organism: Homo sapiens
Source: Enrichr library GO Cellular Component 2026
Set type: genes annotated to a Gene Ontology cellular component
Resource: http://www.geneontology.org/

Genes (353):
GAS2L2, CSPP1, TPPP3, DCDC2, CHAMP1, KIF3A, AKNAD1, CCDC66, TBCC, AFG2A, SPAST, MARK4, DTNBP1, MARK1, SYNJ1, GTSE1, MAP7D1, TUBB, SPICE1, TUBA3E, LRPPRC, KIF6, TUBA4A, AKNA, RACGAP1,
EML3, KIF20B, TUBG1, TEKT3, EML1, BIRC5, TUBB6, CHP1, SEPTIN14, TUBB2A, KIF22, CDK5, SEPTIN2, TUBB4B, SHTN1, ANAPC5, CKAP2L, SPATA7, MAST4, SAC3D1, MAST3, CDC27, NIN, DCDC2B, KIFC3,
CCT6A, TAOK1, SEPTIN6, MAEA, KLHL4, CDC42EP4, KIFAP3, HMMR, CCSER2, GAS2L1, CCT3, DIAPH3, AURKB, TBCA, KIF7, PINX1, MASTL, HASPIN, MX2, PPP2R1A, APC, DYNC1LI1, CDK5RAP3, SEPTIN10, CDC42EP2,
TRIM55, SLAIN2, NICN1, DST, TBCB, EMD, KIF11, TTLL1, KIFC2, MTA1, CIAO2B, KATNA1, CDCA8, DNAJA1, SEPTIN11, APC2, AURKA, KIF21A, KIF14, ENKD1, TPPP, SARM1, CEP131, RUSC1, MID1IP1,
PAFAH1B1, CRHBP, KLHL5, ARL2, PRC1, BMERB1, CENPE, CDC20, DPYSL2, SIRT2, NDRG1, CSNK1A1, FGF13, TUBGCP3, GAN, RASSF1, ALMS1, FAM161B, KIF24, HEPACAM2, KIF25, CLASP1, DYNC1H1, DCUN1D5, RADIL,
PCIF1, DCTN1, WDR47, ANAPC7, TUBA1A, SYBU, CASP1, TRIM63, ERCC2, TPGS1, KATNBL1, AGTPBP1, TUBA1B, AFG2B, MAP1A, IFT43, CLIC4, ARL3, KIF1A, TEKT1, LRRC49, KIF2A, ATXN7, KIF18A, SEPTIN3,
MAP7D3, TBCD, FES, KIF9, KIF1B, CBX1, CLASP2, KATNAL2, AURKC, SEPTIN4, CYLD, HDAC6, FSD1, BCL2L11, CLTC, TUBA1C, SEPTIN8, KIF21B, ARHGEF2, SEPTIN1, MAP2K2, KIF3B, SEPTIN9, BUB1B, TPX2,
TRIM54, MAP2, CHMP5, CCNB2, CFAP100, GAPDH, CSNK1D, KIF19, PSRC1, DNM2, CLTCL1, KIF13A, SEPTIN12, PYCARD, TUBD1, BCL2L10, AGBL5, TCP1, MAP4, KIF3C, TUBB1, CLNS1A, NEDD9, CDK5RAP2, MAP3K11,
CCSAP, ARL13B, SPAG6, TEX35, IQGAP1, JTB, THAP6, INCENP, SEPTIN7, KIF12, RGS14, ANKRD53, SEPTIN5, NUMA1, CBX3, BAG2, NAV3, TOGARAM1, TUBA3D, CCT7, KIF2C, KIF5C, KIF27, MZT2A, PPP1R42,
TUBB2B, MAST2, NUDCD2, DNM1, CEP57, TPPP2, TEKT5, TUBB4A, FMN1, CDK2AP2, KIF1C, CCT8, KIF5B, CCAR2, CKAP5, CENPV, TUBB3, AGBL2, TUBGCP4, KIF23, KCNAB2, MATCAP1, KATNAL1, OPA1, FMN2,
DNM3, MAPT, TUBG2, TUBA3C, TPGS2, NUDC, NAV1, TCP11L1, MMS19, FBXO5, FER, MAST1, TEKT2, DRC4, MAP7D2, TTK, FBXW11, KIF20A, SPRY2, CCT4, AGBL3, TTLL3, LRRIQ1, TBCE, CUL3,
MAP1B, LYST, DYRK1A, TERF1, DYNC2H1, TUBB8, MX1, FHDC1, GTF2F2, KIF16B, HAUS3, MTUS1, CAMSAP1, TTLL6, KIF17, CCNA1, MEFV, DYNC1I2, MTCL2, CNP, MAP7, CKAP2, MZT1, DLG1, SNX10,
BEX4, DNM1L, PLK1, DAPK3, AGBL1, WASL, MAD1L1, CCT5, MZT2B, CLIP1, TUBA8, KATNB1, KIF15, DCDC2C, CTDP1, UHRF1, PIN4, ANXA11, TTLL8, KIFC1, KIF5A, MTUS2, EML4, MAPRE3, AGBL4,
TUBB8B, TUBAL3, MACF1, MAP6D1, CDC42, IQGAP2, SPEF1, TEKT4, KIF2B, MAPRE1, KIF13B, PPP2CA, TUBE1, POLB, MAD2L2, CCT2, GAS2L3, MAP6, SACK1D, ANKFN1, MID1, ADCY10, MAPRE2, MID2, CENPF,
SKA1, MAP1S, DPP9

Set: Microtubule Cytoskeleton (GO:0015630)
